Organism: Homo sapiens
Source: CellMarker 2.0
Tissue: Liver
Condition: normal

Marker genes (3):
- ITGA1 (integrin subunit alpha 1): reported as CD49a; review (PMID 33272899)
- NCAM1 (neural cell adhesion molecule 1): reported as CD56; review (PMID 33272899)
- NCR1 (natural cytotoxicity triggering receptor 1): reported as CD335; review (PMID 33272899)

Cell type: Innate lymphoid cell, Liver
Cell Ontology: CL:0001065
Papers: Multidimensional molecular controls defining NK/ILC6 identity in cancers. Seminars in immunology 2020 (PMID 33272899)
